Organism: Caenorhabditis elegans
Source: WormBase phenotype annotations

Genes whose perturbation gives this phenotype (1):
- sand-1 (Vacuolar fusion protein MON1 homolog): (allele) WBPaper00026670

Phenotype: granules cytoplasm
Animals accumulate an excess of vesicle-like structures in cells.
Identifier: WBPhenotype:0001429
Parent terms: is a cytoplasmic appearance variant
